Organism: Homo sapiens
Source: DSigDB
Evidence: text mining of abstracts

Genes named with it (11):
- HBB (hemoglobin subunit beta): PMID 21074150, 20666954, 20708521, 22832203, 21348248, 23788843
- PR@: PMID 22018831, 23408752, 22115192, 21309181, 23687977
- F9 (coagulation factor IX): PMID 24923685, 21679006, 21721593, 24043457, 21225090, 23136837
- SHBG (sex hormone binding globulin): PMID 23036478, 21721593, 20967297, 22795088, 22469296, 21212911
- EREG (epiregulin): PMID 24893273, 22475373, 23687977, 20371436, 20699413, 20955098
- PGR (progesterone receptor): PMID 21153722, 22390259, 21175385, 21470761, 22873821, 22629083
- INS (insulin): PMID 22472492, 22078632, 23410714, 22513937, 24788670
- VEGFA (vascular endothelial growth factor A): PMID 20139427, 21774929, 23687977, 20461021, 20699413
- HLP (hyperkeratosis lenticularis perstans): PMID 23570863, 23715232, 22299599, 23748441, 22527351
- SERPINB2 (serpin family B member 2): PMID 21485727, 21485727, 21138953, 21278441, 20666954, 21080821
- AKR1B1 (aldo-keto reductase family 1 member B): PMID 22281075, 23362984, 23019303, 19836445, 19833195

Compound: Levonorgestrel
